protein branched polyubiquitination
Xenopus tropicalis, Gene Ontology annotations

A protein ubiquitination process in which ubiquitin monomers are attached to a protein, and then ubiquitin polymers are formed by linkages between lysine residues at various positions of the ubiquitin monomers, forming branched linkages, such as K11/K48- or K11/K63-linked chains.

Identifier: GO:0141198
Parent terms: is a protein polyubiquitination
Aspect: biological process
Evidence codes: ISS sequence or structural similarity

Genes annotated directly (3):
- anapc13 (anaphase promoting complex subunit 13, gene 1): acts upstream of or within, ISS
- anapc15 (anaphase promoting complex subunit 15): acts upstream of or within, ISS
- anapc16 (anaphase promoting complex subunit 16): acts upstream of or within, ISS
